Organism: Homo sapiens
Source: Human Phenotype Ontology gene annotations

Genes with this phenotype in their diseases (330):
- SGSH: mucopolysaccharidosis type 3A (OMIM:252900, 15/45)
- FREM2: Fraser syndrome (ORPHA:2052, occasional)
- KCNH1: Zimmermann-Laband syndrome 1 (OMIM:135500)
- ADAMTSL2: Dermatosparaxis Ehlers-Danlos syndrome (ORPHA:1901, very frequent)
- RREB1: 22q11.2 deletion syndrome (ORPHA:567, occasional)
- GLRB: Hereditary hyperekplexia (ORPHA:3197, frequent)
- NCF1: Williams syndrome (ORPHA:904, occasional)
- GPC6: autosomal recessive omodysplasia (OMIM:258315)
- PIGW: hyperphosphatasia with intellectual disability syndrome 5 (OMIM:616025, 1/1)
- ABCC9: Cantú syndrome (ORPHA:1517, frequent); hypertrichotic osteochondrodysplasia Cantu type (OMIM:239850)
- FGD1: Aarskog-Scott syndrome (ORPHA:915, very frequent); Aarskog-Scott syndrome, X-linked (OMIM:305400, 3/14)
- FAAP100: Fanconi anemia (ORPHA:84, occasional)
- NOTCH2: acroosteolysis dominant type (OMIM:102500, 1/9); Hajdu-Cheney syndrome (ORPHA:955, occasional)
- AARS1: Trichothiodystrophy (ORPHA:33364, occasional)
- KCNJ11: Transient neonatal diabetes mellitus (ORPHA:99886, frequent)
- LTBP4 (latent transforming growth factor beta binding protein 4): cutis laxa with severe pulmonary, gastrointestinal and urinary anomalies (OMIM:613177, 2/4)
- MESP2 (mesoderm posterior bHLH transcription factor 2): Autosomal recessive spondylocostal dysostosis (ORPHA:2311, occasional)
- BRCA1: Fanconi anemia (ORPHA:84, occasional)
- NOTCH3: lateral meningocele syndrome (OMIM:130720, 1/6); Lateral meningocele syndrome (ORPHA:2789, frequent)
- FANCB: Fanconi anemia (ORPHA:84, occasional)
- MBTPS2: IFAP syndrome 1, with or without BRESHECK syndrome (OMIM:308205)
- ATP7A: Menkes disease (ORPHA:565, very frequent)
- TUBB: Multiple benign circumferential skin creases on limbs (ORPHA:2505, occasional)
- NEU1: Juvenile sialidosis type 2 (ORPHA:93399, occasional); Congenital sialidosis type 2 (ORPHA:93400, occasional)
- KMT2C: Kleefstra syndrome due to a point mutation (ORPHA:261652, very rare)
- SLX4: Fanconi anemia (ORPHA:84, occasional)
- XRCC2: Fanconi anemia (ORPHA:84, occasional)
- GNAO1: Early infantile developmental and epileptic encephalopathy (ORPHA:1934, very rare)
- GUSB: Mucopolysaccharidosis type 7 (ORPHA:584, very frequent); mucopolysaccharidosis type 7 (OMIM:253220, 3/3)
- SALL1: Townes-Brocks syndrome 1 (OMIM:107480)
- NALCN: congenital contractures of the limbs and face, hypotonia, and developmental delay (OMIM:616266, 2/13)
- BRIP1: Fanconi anemia (ORPHA:84, occasional)
- CHD3 (chromodomain helicase DNA binding protein 3): Snijders Blok-Campeau syndrome (OMIM:618205, 1/35)
- COL5A2: Classical Ehlers-Danlos syndrome (ORPHA:287, occasional)
- LBR: Pelger-Huet anomaly (OMIM:169400, 1/1)
- RAD51C: Fanconi anemia (ORPHA:84, occasional)
- RIN2: RIN2 syndrome (OMIM:613075, 4/7); RIN2 syndrome (ORPHA:217335, frequent)
- PHGDH: 3-phosphoglycerate dehydrogenase deficiency, infantile/juvenile form (ORPHA:79351, occasional)
- COL1A1: Classical Ehlers-Danlos syndrome (ORPHA:287, occasional)
- EFNB1: craniofrontonasal syndrome (OMIM:304110)
- ADAMTS2: Dermatosparaxis Ehlers-Danlos syndrome (ORPHA:1901, very frequent); Ehlers-Danlos syndrome, dermatosparaxis type (OMIM:225410, 5/5)
- DUOX2: Genetic transient congenital hypothyroidism (ORPHA:226316, occasional); Familial thyroid dyshormonogenesis (ORPHA:95716, frequent)
- IPO8: VISS syndrome (OMIM:619472, 18/28)
- AGPAT2: congenital generalized lipodystrophy type 1 (OMIM:608594)
- RNF113A: Trichothiodystrophy (ORPHA:33364, occasional)
- FANCG (FA complementation group G): Fanconi anemia (ORPHA:84, occasional)
- VPS37D: Williams syndrome (ORPHA:904, occasional)
- FOCAD: liver disease, severe congenital (OMIM:619991, 5/14)
- COL3A1: Vascular Ehlers-Danlos syndrome (ORPHA:286, occasional)
- CASK: Early infantile developmental and epileptic encephalopathy (ORPHA:1934, very rare)
- SETBP1: Schinzel-Giedion syndrome (ORPHA:798, occasional)
- SLC35D1: schneckenbecken dysplasia (OMIM:269250, 1/1)
- SIK1: Early infantile developmental and epileptic encephalopathy (ORPHA:1934, very rare)
- TRAF7: cardiac, facial, and digital anomalies with developmental delay (OMIM:618164, 6/49)
- IDUA: Hurler syndrome (OMIM:607014, 1/1); Hurler-Scheie syndrome (OMIM:607015, 1/1)
- PIGQ: Early infantile developmental and epileptic encephalopathy (ORPHA:1934, very rare)
- CLDN19 (claudin 19): Primary hypomagnesemia with hypercalciuria and nephrocalcinosis with severe ocular involvement (ORPHA:2196, occasional)
- NFIX: Marshall-Smith syndrome (OMIM:602535, 6/43)
- DNAJC30: Williams syndrome (ORPHA:904, occasional)
- MAD2L2: Fanconi anemia (ORPHA:84, occasional)
- FANCE: Fanconi anemia (ORPHA:84, occasional)
- COX11: mitochondrial complex IV deficiency, nuclear type 23 (OMIM:620275, 1/2)
- TWIST2: Ablepharon macrostomia syndrome (ORPHA:920, frequent)
- PPP2CA: Houge-Janssens syndrome 3 (OMIM:618354, 1/16)
- CARS1: Trichothiodystrophy (ORPHA:33364, occasional)
- PNKP: Early infantile developmental and epileptic encephalopathy (ORPHA:1934, very rare)
- FANCL: Fanconi anemia (ORPHA:84, occasional)
- ACTB: ACTB-associated syndromic thrombocytopenia (OMIM:620475, 1/8)
- PTCH1: Monosomy 9q22.3 syndrome (ORPHA:77301, very frequent)
- SCN2A (sodium voltage-gated channel alpha subunit 2): Early infantile developmental and epileptic encephalopathy (ORPHA:1934, very rare)
- IFT140: short-rib thoracic dysplasia 9 with or without polydactyly (OMIM:266920, 1/1)
- FRAS1: Fraser syndrome (ORPHA:2052, occasional)
- MTOR: macrocephaly-intellectual disability-neurodevelopmental disorder-small thorax syndrome (OMIM:616638, 4/4)
- STX1A: Williams syndrome (ORPHA:904, occasional)
- GNPTAB: mucolipidosis type II (OMIM:252500); Mucolipidosis type III alpha/beta (ORPHA:423461, occasional); Mucolipidosis type II (ORPHA:576, very frequent)
- CDKL5: Early infantile developmental and epileptic encephalopathy (ORPHA:1934, very rare)
- BRCA2 (BRCA2 DNA repair associated): Fanconi anemia (ORPHA:84, occasional)
- DGCR6: velocardiofacial syndrome (OMIM:192430, 2/38)
- RHOBTB2: Early infantile developmental and epileptic encephalopathy (ORPHA:1934, very rare)
- IYD: Familial thyroid dyshormonogenesis (ORPHA:95716, frequent)
- NEUROD2: Early infantile developmental and epileptic encephalopathy (ORPHA:1934, very rare)
- IDS: mucopolysaccharidosis type 2 (OMIM:309900)
- FTO: lethal polymalformative syndrome, Boissel type (OMIM:612938, 4/6)
- GTF2IRD2: Williams syndrome (ORPHA:904, occasional)
- EHMT1: Kleefstra syndrome 1 (OMIM:610253, 2/125); Kleefstra syndrome due to a point mutation (ORPHA:261652, very rare)
- KCNJ8: Cantú syndrome (ORPHA:1517, frequent)
- HES7: Autosomal recessive spondylocostal dysostosis (ORPHA:2311, occasional)
- AGA: Aspartylglucosaminuria (ORPHA:93, very frequent)
- ATRX: alpha-thalassemia/impaired intellectual development syndrome, X-linked (OMIM:301040)
- GRIN1: Early infantile developmental and epileptic encephalopathy (ORPHA:1934, very rare)
- AEBP1: Classical-like Ehlers-Danlos syndrome type 2 (ORPHA:536532, frequent); Ehlers-Danlos syndrome, classic-like, 2 (OMIM:618000, 2/4)
- ABCC8: Transient neonatal diabetes mellitus (ORPHA:99886, frequent)
- SLC26A2: achondrogenesis type IB (OMIM:600972); Achondrogenesis type 1B (ORPHA:93298, frequent)
- CILK1: Cranioectodermal dysplasia 6 (OMIM:621337, 1/5)
- KIF7: acrocallosal syndrome (OMIM:200990, frequent)
- TPO: Familial thyroid dyshormonogenesis (ORPHA:95716, frequent)
- KNSTRN: Roifman-Chitayat Syndrome (OMIM:613328); Combined immunodeficiency with facio-oculo-skeletal anomalies (ORPHA:221139, frequent)
- GLRA1: Hereditary hyperekplexia (ORPHA:3197, frequent); hyperekplexia 1 (OMIM:149400)
- GTF2H5: Trichothiodystrophy (ORPHA:33364, occasional)
- SH3PXD2B: Frank-Ter Haar syndrome (ORPHA:137834, occasional)
- POGZ: intellectual disability-microcephaly-strabismus-behavioral abnormalities syndrome (OMIM:616364, 2/7)
- FANCF: Fanconi anemia (ORPHA:84, occasional)
- GRM7: Early infantile developmental and epileptic encephalopathy (ORPHA:1934, very rare)
- PLAGL1: Transient neonatal diabetes mellitus (ORPHA:99886, frequent); Paternal uniparental disomy of chromosome 6 syndrome (ORPHA:96191, very frequent)
- GTF2I: Williams syndrome (ORPHA:904, occasional)
- ELMO2: primary intraosseous venous malformation (OMIM:606893, 7/8)
- TBL2: Williams syndrome (ORPHA:904, occasional)
- C1R: Ehlers-Danlos syndrome, periodontal type 1 (OMIM:130080, 2/20)
- BCOR: microphthalmia, syndromic 2 (OMIM:300166, occasional)
- PIGL: CHIME syndrome (OMIM:280000, 1/2)
- GJA1: Oculodentodigital dysplasia (ORPHA:2710, occasional)
- PIK3CD: Roifman-Chitayat Syndrome (OMIM:613328); Combined immunodeficiency with facio-oculo-skeletal anomalies (ORPHA:221139, frequent)
- SLC2A10: arterial tortuosity syndrome (OMIM:208050)
- UFD1: 22q11.2 deletion syndrome (ORPHA:567, occasional)
- SLC26A4: Athyreosis (ORPHA:95713, frequent)
- GLI3: Greig cephalopolysyndactyly syndrome (ORPHA:380, occasional); Pallister-Hall syndrome (ORPHA:672, occasional); Greig cephalopolysyndactyly syndrome (OMIM:175700, 4/54)
- CDCA7: ICF syndrome (ORPHA:2268, occasional)
- SMAD2: Loeys-Dietz syndrome 6 (OMIM:619656, 2/4)
- CHD7: CHARGE syndrome (ORPHA:138, occasional); CHARGE syndrome (OMIM:214800)
- FBLN5: cutis laxa, autosomal recessive, type 1A (OMIM:219100)
- GRIP1 (glutamate receptor interacting protein 1): Fraser syndrome (ORPHA:2052, occasional)
- DBR1: Trichothiodystrophy (ORPHA:33364, occasional)
- GLIS3: neonatal diabetes mellitus with congenital hypothyroidism (OMIM:610199, occasional)
- PPIB: osteogenesis imperfecta type 9 (OMIM:259440, 1/3)
- ERCC4: Fanconi anemia (ORPHA:84, occasional)
- BMP1: osteogenesis imperfecta type 13 (OMIM:614856, 4/4)
- PIGS: glycosylphosphatidylinositol biosynthesis defect 18 (OMIM:618143, 1/6)
- PORCN (porcupine O-acyltransferase): focal dermal hypoplasia (OMIM:305600); Focal dermal hypoplasia (ORPHA:2092, occasional)
- ARVCF: 22q11.2 deletion syndrome (ORPHA:567, occasional)
- CACNA1E: Early infantile developmental and epileptic encephalopathy (ORPHA:1934, very rare)
- NXN: Autosomal recessive Robinow syndrome (ORPHA:1507, frequent)
- OCLN: pseudo-TORCH syndrome 1 (OMIM:251290, 1/5)
- TMEM270: Williams syndrome (ORPHA:904, occasional)
- CHAMP1: neurodevelopmental disorder with hypotonia, impaired language, and dysmorphic features (OMIM:616579, 2/5)
- TBX1: DiGeorge syndrome (OMIM:188400); velocardiofacial syndrome (OMIM:192430, 2/38); 22q11.2 deletion syndrome (ORPHA:567, occasional)
- H4C3: Tessadori-van Haaften neurodevelopmental syndrome 1 (OMIM:619758, 1/3)
- HESX1 (HESX homeobox 1): Hypothyroidism due to deficient transcription factors involved in pituitary development or function (ORPHA:226307, frequent)
- ERCC2: Trichothiodystrophy (ORPHA:33364, occasional)
- TSHB (thyroid stimulating hormone subunit beta): Isolated thyroid-stimulating hormone deficiency (ORPHA:90674, frequent); isolated thyroid-stimulating hormone deficiency (OMIM:275100)
- EED: Cohen-Gibson syndrome (OMIM:617561, 1/1)
- HELLS: ICF syndrome (ORPHA:2268, occasional)
- FBXL4: mitochondrial DNA depletion syndrome 13 (OMIM:615471, 1/1)
- GPC4: Simpson-Golabi-Behmel syndrome (ORPHA:373, frequent)
- NKX2-1: Athyreosis (ORPHA:95713, frequent)
- DICER1: global developmental delay - lung cysts - overgrowth - Wilms tumor syndrome (OMIM:618272, 1/2)
- SLC5A5: thyroid dyshormonogenesis 1 (OMIM:274400); Familial thyroid dyshormonogenesis (ORPHA:95716, frequent)
- LHX3: Hypothyroidism due to deficient transcription factors involved in pituitary development or function (ORPHA:226307, frequent)
- HDAC4: 2q37 microdeletion syndrome (ORPHA:1001, frequent)
- DGCR2: velocardiofacial syndrome (OMIM:192430, 2/38)
- MAPRE2: Multiple benign circumferential skin creases on limbs (ORPHA:2505, occasional)
- COLEC11: 3MC syndrome (ORPHA:293843, occasional)
- ERCC3: Trichothiodystrophy (ORPHA:33364, occasional)
- DLL3: Autosomal recessive spondylocostal dysostosis (ORPHA:2311, occasional)
- MLXIPL: Williams-Beuren syndrome (OMIM:194050, occasional)
- CDH11: Branchioskeletogenital syndrome (ORPHA:1299, very rare)
- FGFR2: Cutis gyrata-acanthosis nigricans-craniosynostosis syndrome (ORPHA:1555, occasional)
- LIMK1: Williams syndrome (ORPHA:904, occasional)
- SOX6: Tolchin-Le Caignec syndrome (OMIM:618971, 1/19)
- MYH11: Megacystis-microcolon-intestinal hypoperistalsis syndrome (ORPHA:2241, occasional)
- SLC35C1: Leukocyte adhesion deficiency type II (ORPHA:99843, occasional)
- ELN: Williams syndrome (ORPHA:904, occasional); Williams-Beuren syndrome (OMIM:194050, occasional)
- CREBBP: Menke-Hennekam syndrome 1 (OMIM:618332, 2/24); Menke-Hennekam syndrome (ORPHA:592574, occasional)
- PAX8: hypothyroidism, congenital, nongoitrous, 2 (OMIM:218700); Athyreosis (ORPHA:95713, frequent); Thyroid ectopia (ORPHA:95712, very frequent)
- MEG3: Kagami-Ogata syndrome due to maternal 14q32.2 hypermethylation (ORPHA:254534, occasional); Kagami-Ogata syndrome due to maternal 14q32.2 microdeletion (ORPHA:254528, frequent)
- ARSB: mucopolysaccharidosis type 6 (OMIM:253200, 26/28)
- MSX1 (msh homeobox 1): Isolated cleft lip (ORPHA:199302, very rare)
- TSHR: Hypothyroidism due to TSH receptor mutations (ORPHA:90673, occasional); Athyreosis (ORPHA:95713, frequent)
- DNMT3B: ICF syndrome (ORPHA:2268, occasional)
- TG: Familial thyroid dyshormonogenesis (ORPHA:95716, frequent)
- FBXW11: neurodevelopmental, jaw, eye, and digital syndrome (OMIM:618914, 1/7)
- GPHN: Hereditary hyperekplexia (ORPHA:3197, frequent); hyperekplexia 1 (OMIM:149400)
- H19: Silver-Russell syndrome due to 11p15 microduplication (ORPHA:231144, occasional)
- NKX2-5: Athyreosis (ORPHA:95713, frequent); Thyroid ectopia (ORPHA:95712, very frequent)
- SKI: Shprintzen-Goldberg syndrome (ORPHA:2462, frequent); Shprintzen-Goldberg syndrome (OMIM:182212, 13/37)
- POLR3GL: short stature, oligodontia, dysmorphic facies, and motor delay (OMIM:619234, 1/3)
- SEC31A: neurodevelopmental disorder with spastic quadriplegia, optic atrophy, seizures, and structural brain anomalies (OMIM:618651, 1/2)
- CAPRIN1: neurodevelopmental disorder with language impairment, autism, and attention deficit-hyperactivity disorder (OMIM:620782, 1/12)
- LONP1: CODAS syndrome (OMIM:600373, 1/7)
- CHST14: Ehlers-Danlos syndrome, musculocontractural type 1 (OMIM:601776)
- MYLK: Megacystis-microcolon-intestinal hypoperistalsis syndrome (ORPHA:2241, occasional)
- COMT: 22q11.2 deletion syndrome (ORPHA:567, occasional)
- B3GLCT: Peters plus syndrome (ORPHA:709, occasional); Peters plus syndrome (OMIM:261540)
- COLEC10: 3MC syndrome (ORPHA:293843, occasional)
- ZFP57: Transient neonatal diabetes mellitus (ORPHA:99886, frequent)
- UBE2T: Fanconi anemia (ORPHA:84, occasional)
- TGDS: Catel-Manzke syndrome (OMIM:616145)
- RAP1B: thrombocytopenia 11 with multiple congenital anomalies and dysmorphic facies (OMIM:620654, 1/5)
- GZF1: joint laxity, short stature, and myopia (OMIM:617662, 1/5)
- TENT5A: osteogenesis imperfecta, type 18 (OMIM:617952, 1/4)
- FKBP14 (FKBP prolyl isomerase 14): Ehlers-Danlos syndrome, kyphoscoliotic type, 2 (OMIM:614557, 3/7)
- KCNA1: Early infantile developmental and epileptic encephalopathy (ORPHA:1934, very rare)
- BAZ1B: Williams syndrome (ORPHA:904, occasional)
- MAN2B1: Alpha-mannosidosis, infantile form (ORPHA:309282, occasional)
- SRCAP: Floating-Harbor syndrome (OMIM:136140, 1/13)
- TBX6: Autosomal recessive spondylocostal dysostosis (ORPHA:2311, occasional)
- MID1: X-linked Opitz G/BBB syndrome (OMIM:300000, 1/7); Opitz GBBB syndrome (ORPHA:2745, occasional)
- BRPF1: Distal deletion 3p syndrome (ORPHA:1620, occasional)
- SPECC1L: SPECC1L-related hypertelorism syndrome (ORPHA:1519, frequent)
- TAF11: Isolated cleft lip (ORPHA:199302, very rare)
- FANCI: Fanconi anemia (ORPHA:84, occasional)
- NSDHL: CHILD syndrome (OMIM:308050)
- ADNP: Helsmoortel-Van der Aa syndrome (ORPHA:404448, very rare)
- PRKG2: acromesomelic dysplasia 4 (OMIM:619636, 1/1)
- RAC1: intellectual developmental disorder, autosomal dominant 48 (OMIM:617751, 1/7); Microcephaly-corpus callosum and cerebellar vermis hypoplasia-facial dysmorphism-intellectual disability syndrome (ORPHA:500159, occasional)
- NECTIN1: Isolated cleft lip (ORPHA:199302, very rare)
- HIRA: 22q11.2 deletion syndrome (ORPHA:567, occasional)
- ARX (aristaless related homeobox): Early infantile developmental and epileptic encephalopathy (ORPHA:1934, very rare)
- EZH2: Weaver syndrome (OMIM:277590)
- ALDH18A1: ALDH18A1-related de Barsy syndrome (OMIM:219150)
- TGFBR2: Loeys-Dietz syndrome 2 (OMIM:610168, occasional)
- KDM2B: neurodevelopmental disorder with congenital cardiac defects and variable renal and ocular abnormalities (OMIM:621474, 1/1)
- ATP6V0A2: Wrinkly skin syndrome (ORPHA:2834, very frequent); wrinkly skin syndrome (OMIM:278250, 1/1)
- PRR12: neuroocular syndrome 1 (OMIM:619539, 1/3)
- SLC32A1: Early infantile developmental and epileptic encephalopathy (ORPHA:1934, very rare)
- GTF2E2: Trichothiodystrophy (ORPHA:33364, occasional)
- TFE3: intellectual developmental disorder, X-linked, syndromic, with pigmentary mosaicism and coarse facies (OMIM:301066, 3/7)
- UHRF1: ICF syndrome (ORPHA:2268, occasional)
- KDM3B: Diets-Jongmans syndrome (OMIM:618846, 2/16)
- DVL1: autosomal dominant Robinow syndrome 2 (OMIM:616331, 4/10); Autosomal dominant Robinow syndrome (ORPHA:3107, frequent); autosomal dominant Robinow syndrome 1 (OMIM:180700)
- ARID1B: Coffin-Siris syndrome 1 (OMIM:135900)
- DVL3: Autosomal dominant Robinow syndrome (ORPHA:3107, frequent)
- BGN: Meester-Loeys syndrome (OMIM:300989, 1/6)
- EOGT: Adams-Oliver syndrome 4 (OMIM:615297, 2/5)
- APC2: Sotos syndrome (ORPHA:821, very rare)
- CSNK2A1: Okur-Chung neurodevelopmental syndrome (OMIM:617062, 1/5)
- PTBP1 (polypyrimidine tract binding protein 1): STAD syndrome (OMIM:621495, 2/2)
- TRIP11: Achondrogenesis type 1A (ORPHA:93299, frequent)
- METTL27: Williams syndrome (ORPHA:904, occasional)
- IGF2: Silver-Russell syndrome due to 11p15 microduplication (ORPHA:231144, occasional)
- FKBP6: Williams syndrome (ORPHA:904, occasional)
- FZD2: Autosomal dominant Robinow syndrome (ORPHA:3107, frequent)
- FANCA: Fanconi anemia (ORPHA:84, occasional)
- PACS1: Schuurs-Hoeijmakers syndrome (ORPHA:329224, occasional)
- TRPV6: hyperparathyroidism, transient neonatal (OMIM:618188, 1/6)
- RIPPLY2: Autosomal recessive spondylocostal dysostosis (ORPHA:2311, occasional)
- PPP2R3C: XY type gonadal dysgenesis-associated anomalies syndrome (ORPHA:1770, very frequent)
- SUZ12: Imagawa-Matsumoto syndrome (OMIM:618786, 4/11)
- FANCM: Fanconi anemia (ORPHA:84, occasional)
- C1S: Ehlers-Danlos syndrome, periodontal type 2 (OMIM:617174, 3/45)
- RFX7: intellectual developmental disorder, autosomal dominant 71, with behavioral abnormalities (OMIM:620330, 1/14)
- TOR1A: arthrogryposis multiplex congenita 5 (OMIM:618947, 2/5)
- SNIP1: psychomotor retardation, epilepsy, and craniofacial dysmorphism (OMIM:614501, 7/35)
- TARS1: Trichothiodystrophy (ORPHA:33364, occasional)
- RAB23: Carpenter syndrome (ORPHA:65759, occasional); RAB23-related Carpenter syndrome (OMIM:201000)
- LRP2: Donnai-Barrow syndrome (ORPHA:2143, frequent); Donnai-Barrow syndrome (OMIM:222448, 1/17)
- RNF2: Luo-Schoch-Yamamoto syndrome (OMIM:619460, 1/2)
- EN1: ENDOVE SYNDROME, LIMB-BRAIN TYPE (OMIM:619218, 1/1)
- ZFX: intellectual developmental disorder, X-linked, syndromic 37 (OMIM:301118, 9/18)
- PLOD1: Kyphoscoliotic Ehlers-Danlos syndrome due to lysyl hydroxylase 1 deficiency (ORPHA:1900, occasional)
- FBN1: Weill-Marchesani syndrome 2, dominant (OMIM:608328, 1/1); Shprintzen-Goldberg syndrome (ORPHA:2462, frequent)
- RFC2: Williams syndrome (ORPHA:904, occasional)
- NAA10: Ogden syndrome (OMIM:300855, 1/8)
- ESS2: velocardiofacial syndrome (OMIM:192430, 2/38)
- DMXL2: Early infantile developmental and epileptic encephalopathy (ORPHA:1934, very rare)
- RTL1: Kagami-Ogata syndrome due to maternal 14q32.2 hypermethylation (ORPHA:254534, occasional); Kagami-Ogata syndrome due to maternal 14q32.2 microdeletion (ORPHA:254528, frequent)
- HYMAI: Transient neonatal diabetes mellitus (ORPHA:99886, frequent); Paternal uniparental disomy of chromosome 6 syndrome (ORPHA:96191, very frequent)
- WNT5A: Autosomal dominant Robinow syndrome (ORPHA:3107, frequent); autosomal dominant Robinow syndrome 1 (OMIM:180700)
- GMNN: Meier-Gorlin syndrome 6 (OMIM:616835)
- MPLKIP: Trichothiodystrophy (ORPHA:33364, occasional)
- OCRL: Dent disease type 2 (OMIM:300555, occasional); Oculocerebrorenal syndrome of Lowe (ORPHA:534, occasional)
- TRIM8: Early infantile developmental and epileptic encephalopathy (ORPHA:1934, very rare)
- NOTCH1: Adams-Oliver syndrome 5 (OMIM:616028, 1/6)
- EIF4H (eukaryotic translation initiation factor 4H): Williams syndrome (ORPHA:904, occasional)
- ACTG2: Familial visceral myopathy (ORPHA:2604, occasional); Megacystis-microcolon-intestinal hypoperistalsis syndrome (ORPHA:2241, occasional)
- CLIP2: Williams syndrome (ORPHA:904, occasional)
- ARID2 (AT-rich interaction domain 2): Coffin-Siris syndrome 6 (OMIM:617808, 1/1)
- SMAD3: aneurysm-osteoarthritis syndrome (OMIM:613795, 12/39); Aneurysm-osteoarthritis syndrome (ORPHA:284984, frequent)
- GATA6: Pancreatic hypoplasia-diabetes-congenital heart disease syndrome (ORPHA:2255, very rare); heart defects, congenital, and other congenital anomalies (OMIM:600001, 1/15)
- BUD23: Williams syndrome (ORPHA:904, occasional)
- ISL1: Classic bladder exstrophy (ORPHA:93930, very frequent)
- GPC3: Simpson-Golabi-Behmel syndrome (ORPHA:373, frequent); Simpson-Golabi-Behmel syndrome type 1 (OMIM:312870, 2/8)
- SLC25A24: Progeroid syndrome, Petty type (ORPHA:2963, very frequent); Gorlin-Chaudhry-Moss syndrome (ORPHA:2095, frequent); Fontaine progeroid syndrome (OMIM:612289, 3/4)
- TP63: Isolated cleft lip (ORPHA:199302, very rare); Classic bladder exstrophy (ORPHA:93930, very frequent)
- DNMT3A: Tatton-Brown-Rahman syndrome (ORPHA:404443, very rare); Tatton-Brown-Rahman overgrowth syndrome (OMIM:615879, 3/14)
- SLC25A22: Early infantile developmental and epileptic encephalopathy (ORPHA:1934, very rare)
- SETD5: Distal deletion 3p syndrome (ORPHA:1620, occasional)
- PROP1: Hypothyroidism due to deficient transcription factors involved in pituitary development or function (ORPHA:226307, frequent)
- LMOD1: Megacystis-microcolon-intestinal hypoperistalsis syndrome (ORPHA:2241, occasional)
- RFWD3: Fanconi anemia (ORPHA:84, occasional)
- PALB2: Fanconi anemia (ORPHA:84, occasional)
- BSCL2: congenital generalized lipodystrophy type 2 (OMIM:269700)
- SEC24C: 22q11.2 deletion syndrome (ORPHA:567, occasional)
- SMARCA2: intellectual disability-sparse hair-brachydactyly syndrome (OMIM:601358, 1/3)
- PAN2 (poly(A) specific ribonuclease subunit PAN2): developmental delay with variable cardiac and renal congenital anomalies and dysmorphic facies (OMIM:621384, 1/1)
- NSD1 (nuclear receptor binding SET domain protein 1): Sotos syndrome (ORPHA:821, very rare); Sotos syndrome (OMIM:117550, 1/1)
- ATAD1: Hereditary hyperekplexia (ORPHA:3197, frequent); hyperekplexia 4 (OMIM:618011)
- TMEM70: mitochondrial complex V (ATP synthase) deficiency, nuclear type 2 (OMIM:614052)
- TRRAP: developmental delay with or without dysmorphic facies and autism (OMIM:618454, 1/24)
- ROR2: Autosomal recessive Robinow syndrome (ORPHA:1507, frequent); autosomal recessive Robinow syndrome (OMIM:268310)
- AMOTL1: craniofaciocardiohepatic syndrome (OMIM:621192, 1/1)
- MED12: FG syndrome type 1 (ORPHA:93932, occasional); FG syndrome 1 (OMIM:305450); cholestasis-pigmentary retinopathy-cleft palate syndrome (OMIM:301068, 1/4)
- DEPDC5: developmental and epileptic encephalopathy 111 (OMIM:620504, 1/1)
- CCBE1 (collagen and calcium binding EGF domains 1): Hennekam lymphangiectasia-lymphedema syndrome 1 (OMIM:235510)
- PIGP: Early infantile developmental and epileptic encephalopathy (ORPHA:1934, very rare)
- RAD51: Fanconi anemia (ORPHA:84, occasional)
- UNC13A: neurodevelopmental disorder with hypotonia, epilepsy, and absent speech (OMIM:621455, 2/2)
- HIVEP2: intellectual developmental disorder, autosomal dominant 43 (OMIM:616977, 1/3)
- SEMA3E: CHARGE syndrome (ORPHA:138, occasional)
- JMJD1C: 22q11.2 deletion syndrome (ORPHA:567, occasional)
- FANCD2: Fanconi anemia (ORPHA:84, occasional)
- COL2A1: Kniest dysplasia (OMIM:156550)
- FANCC: Fanconi anemia (ORPHA:84, occasional)
- CHRNG: autosomal recessive multiple pterygium syndrome (OMIM:265000); Autosomal recessive multiple pterygium syndrome (ORPHA:2990, frequent)
- DGCR8: velocardiofacial syndrome (OMIM:192430, 2/38)
- ANTXR1: GAPO syndrome (OMIM:230740, 3/4); GAPO syndrome (ORPHA:2067, frequent)
- FLNA: otopalatodigital syndrome type 2 (OMIM:304120, 1/1); X-linked Ehlers-Danlos syndrome (ORPHA:75497, very frequent)
- LGI1: Early infantile developmental and epileptic encephalopathy (ORPHA:1934, very rare)
- POU1F1: Hypothyroidism due to deficient transcription factors involved in pituitary development or function (ORPHA:226307, frequent)
- HSPG2: Schwartz-Jampel syndrome type 1 (OMIM:255800); Schwartz-Jampel syndrome (ORPHA:800, occasional)
- MED13L: Developmental delay-facial dysmorphism syndrome due to MED13L deficiency (ORPHA:369891, occasional)
- ZBTB24: ICF syndrome (ORPHA:2268, occasional)
- MEGF8: MEGF8-related Carpenter syndrome (OMIM:614976, 1/5); Carpenter syndrome (ORPHA:65759, occasional)
- GTF2IRD1: Williams syndrome (ORPHA:904, occasional)
- IRF6: Isolated cleft lip (ORPHA:199302, very rare)
- ZBTB7A: macrocephaly, neurodevelopmental delay, lymphoid hyperplasia, and persistent fetal hemoglobin (OMIM:619769, 3/12)
- RNU4-2: neurodevelopmental disorder with hypotonia, brain anomalies, distinctive facies, and absent language (OMIM:620851, 2/11)
- MYH3: Autosomal recessive multiple pterygium syndrome (ORPHA:2990, frequent)
- BCL11B: immunodeficiency 49 (OMIM:617237, 1/1)
- MASP1: 3MC syndrome (ORPHA:293843, occasional)
- DLK1: Kagami-Ogata syndrome due to maternal 14q32.2 hypermethylation (ORPHA:254534, occasional); Kagami-Ogata syndrome due to maternal 14q32.2 microdeletion (ORPHA:254528, frequent)
- COL5A1: Classical Ehlers-Danlos syndrome (ORPHA:287, occasional); Ehlers-Danlos syndrome, classic type, 1 (OMIM:130000)
- DUOXA2: Familial thyroid dyshormonogenesis (ORPHA:95716, frequent)
- AUTS2: Autism spectrum disorder due to AUTS2 deficiency (ORPHA:352490, occasional); autism spectrum disorder due to AUTS2 deficiency (OMIM:615834, 1/21)
- SLC6A5: Hereditary hyperekplexia (ORPHA:3197, frequent)
- FOXE1: Athyreosis (ORPHA:95713, frequent)
- SCN1B: Early infantile developmental and epileptic encephalopathy (ORPHA:1934, very rare)
- LHX4: Hypothyroidism due to deficient transcription factors involved in pituitary development or function (ORPHA:226307, frequent)
- LFNG: Autosomal recessive spondylocostal dysostosis (ORPHA:2311, occasional)
- GP1BB: 22q11.2 deletion syndrome (ORPHA:567, occasional)
- PRDM5: brittle cornea syndrome 2 (OMIM:614170, 1/8)

Genes in whose patients this phenotype was looked for and not seen (2):
- EMILIN1 (elastin microfibril interfacer 1): arterial tortuosity-bone fragility syndrome (OMIM:620908, 0/6)
- SMARCB1 (SWI/SNF related BAF chromatin remodeling complex subunit B1): intellectual disability, autosomal dominant 15 (OMIM:614608, 0/4)

Phenotype: Umbilical hernia
Protrusion of abdominal contents through a defect in the abdominal wall musculature around the umbilicus. Skin and subcutaneous tissue overlie the defect.
Identifier: HP:0001537
Synonyms: Umbilical hernias
Parent terms: is a Abnormal umbilicus morphology; is a Hernia of the abdominal wall
